# signaling receptor binding

Organism: Gallus gallus
Source: Gene Ontology annotations
Aspect: molecular function
Further genes annotated only to more specific terms: 567
Evidence codes: IBA biological aspect of ancestor; IDA direct assay; IEA electronic annotation; ISA sequence alignment; ISS sequence or structural similarity; TAS traceable author statement

Binding to one or more specific sites on a receptor molecule, a macromolecule that undergoes combination with a hormone, neurotransmitter, drug or intracellular messenger to initiate a change in cell function.

Genes annotated directly (7):
- ACACA (acetyl-CoA carboxylase alpha): enables, TAS PMID:16931873
- ARPP19 (cAMP regulated phosphoprotein 19): enables, ISS
- FGB (fibrinogen beta chain): contributes to, IEA | enables, IEA
- RBP4 (retinol binding protein 4): enables, IDA PMID:573630
- STRAP (serine/threonine kinase receptor associated protein): enables, ISS; IEA
- TENM2 (teneurin transmembrane protein 2): enables, ISS; IBA
- TGFB2 (transforming growth factor beta 2): enables, ISS; IEA; ISA PMID:10401723

Genes annotated directly: enables, IEA (118):
- A0A8V0ZBR3
- A0A8V0ZRG3
- A0A8V0ZRK3
- ABCA1 (ATP binding cassette subfamily A member 1)
- ADCYAP1 (adenylate cyclase activating polypeptide 1)
- AGRP (agouti related neuropeptide)
- AMH (anti-Mullerian hormone)
- AMN (amnion associated transmembrane protein)
- APOA1 (apolipoprotein AI)
- AR (androgen receptor)
- ARTN (artemin)
- ASIP (agouti signaling protein)
- BDNF (brain derived neurotrophic factor)
- C1QL1 (complement C1q like 1)
- C1QTNF2 (C1q and TNF related 2)
- CAV1 (caveolin 1)
- CDH5 (cadherin 5)
- CLCF1 (cardiotrophin-like cytokine factor 1)
- CLU (clusterin)
- CNTFR (ciliary neurotrophic factor receptor)
- CTNNB1 (catenin beta 1)
- CTNND1 (catenin delta 1)
- DDX54 (DEAD-box helicase 54)
- DMTN (dematin actin binding protein)
- DNAJA3 (DnaJ heat shock protein family (Hsp40) member A3)
- EDA (ectodysplasin A)
- ENSA (endosulfine alpha)
- EPHB2 (EPH receptor B2)
- ERBB2 (erb-b2 receptor tyrosine kinase 2)
- FGA (fibrinogen alpha chain)
- FGG (fibrinogen gamma chain)
- FN1 (fibronectin 1)
- FZD1 (frizzled class receptor 1)
- FZD8 (frizzled class receptor 8)
- GABRB3 (gamma-aminobutyric acid type A receptor beta3 subunit)
- GAS6 (growth arrest specific 6)
- GIPC1 (GIPC PDZ domain containing family member 1)
- GLA (galactosidase alpha)
- GLMN (glomulin, FKBP associated protein)
- GUSB (glucuronidase beta)
- HNF4A (hepatocyte nuclear factor 4 alpha)
- IL17RA (interleukin 17 receptor A)
- IL17RC (interleukin 17 receptor C)
- INHA (inhibin alpha subunit)
- INHBA (inhibin beta A subunit)
- JAK2 (Janus kinase 2)
- KNG1 (kininogen 1)
- LAMA1 (laminin subunit alpha 1)
- LAMA2 (laminin subunit alpha 2)
- LAMA3 (laminin subunit alpha 3)
- LAMA4 (laminin subunit alpha 4)
- LAMA5 (laminin subunit alpha 5)
- LGI1 (leucine rich glioma inactivated 1)
- LIF (leukemia inhibitory factor)
- LOC100859467 (ras GTPase-activating protein 1-like)
- LOC101751669 (hemojuvelin-like)
- LOC107050229 (glucosylceramidase-like)
- LOC107051846 (uncharacterized LOC107051846)
- LPL (lipoprotein lipase)
- LRIG2 (leucine rich repeats and immunoglobulin like domains 2)
- LRP6 (LDL receptor related protein 6)
- MAP3K7 (mitogen-activated protein kinase kinase kinase 7)
- MSN (moesin)
- MSTN (myostatin)
- MYO1C (myosin IC)
- NCOA2 (nuclear receptor coactivator 2)
- NGF (nerve growth factor)
- NPFF (neuropeptide FF-amide peptide precursor)
- NPPC (natriuretic peptide C)
- NRIP1 (nuclear receptor interacting protein 1)
- NTF3 (neurotrophin 3)
- PANX1 (pannexin 1)
- PARK7 (Parkinsonism associated deglycase)
- PDGFRB (platelet derived growth factor receptor beta)
- PECR (peroxisomal trans-2-enoyl-CoA reductase)
- PEX14 (peroxisomal biogenesis factor 14)
- PLAT (plasminogen activator, tissue type)
- POMC (proopiomelanocortin)
- PTPA (protein phosphatase 2 phosphatase activator)
- PTPRC (protein tyrosine phosphatase, receptor type C)
- RAB8B (RAB8B, member RAS oncogene family)
- RARA (retinoic acid receptor alpha)
- RASA1 (RAS p21 protein activator 1)
- RGMA (repulsive guidance molecule family member a)
- RSPO2 (R-spondin 2)
- RSPO3 (R-spondin 3)
- SCP2 (sterol carrier protein 2)
- SEMA3G (semaphorin 3G)
- SEMA4D (semaphorin 4D)
- SLIT2 (slit guidance ligand 2)
- SLIT3 (slit guidance ligand 3)
- SSFA2 (sperm specific antigen 2)
- SSTR3 (somatostatin receptor 3)
- STAT3 (signal transducer and activator of transcription 3)
- TESPA1 (thymocyte expressed, positive selection associated 1)
- TLR4 (toll like receptor 4)
- TNFSF10 (tumor necrosis factor superfamily member 10)
- TRDN (triadin)
- WNT1 (Wnt family member 1)
- WNT10A (Wnt family member 10A)
- WNT11 (Wnt family member 11)
- WNT11B (Wnt family member 11B)
- WNT16 (Wnt family member 16)
- WNT2 (Wnt family member 2)
- WNT2B (Wnt family member 2B)
- WNT3 (Wnt family member 3)
- WNT3A (Wnt family member 3A)
- WNT4 (Wnt family member 4)
- WNT5A (Wnt family member 5A)
- WNT5B (Wnt family member 5B)
- WNT6 (Wnt family member 6)
- WNT7A (Wnt family member 7A)
- WNT7B (Wnt family member 7B)
- WNT8A (Wnt family member 8A)
- WNT8B (Wnt family member 8B)
- WNT9A (Wnt family member 9A)
- WNT9B (Wnt family member 9B)
- ZDHHC17 (zinc finger DHHC-type containing 17)

Genes annotated directly: enables, IBA (45):
A0A8V0XJ34, A0A8V0YKA4, A0A8V0ZUU8, ANGPTL2, ANKRD13C, BG1, BG3, BG5, BG8, BGV, BTNL13, BTNL14, BTNL15A, CAPRIN2, CASK, CD4, FCN2, FGR, FRK, FYN, HAP1, HCK, HGF, HHLA2, ICOSLG,
LCK, LOC101751912, LOC424300, LOC428593, MOG, MPP1, NHERF4, NPVF, NSG1, PDZK1P1, PIK3AP1, PLG, PTK6, RSPO4, TENM1, THPO, VTCN1, VWDE, WIF1, YES1

Genes annotated directly: enables, IBA; IEA (14):
SLC9A3R2, RSPO1, OSTN, BANK1, NXPH1, SLC9A3R1, CADM1, A0A8V1A6N8, APP, SRC, NXPH3, CRTAM, CD276, SRPX2

Genes annotated directly: enables, IEA; IBA (4):
- NRG1 (neuregulin 1)
- NRG2 (neuregulin 2)
- NRG3 (neuregulin 3)
- RARRES2 (retinoic acid receptor responder (tazarotene induced) 2)

Identifier: GO:0005102
Parent terms: is a protein binding
Child terms with annotated genes: G protein-coupled receptor binding (166); Notch binding (21); patched binding (5); cytokine receptor binding (152); insulin receptor binding (16); insulin-like growth factor receptor binding (10); integrin binding (78); aryl hydrocarbon receptor binding (5); benzodiazepine receptor binding (1); semaphorin receptor binding (21); receptor tyrosine kinase binding (51); acetylcholine receptor binding (5); receptor serine/threonine kinase binding (14); apolipoprotein receptor binding (4); immunoglobulin receptor binding (8); glutamate receptor binding (20); Toll-like receptor binding (8); neuropilin binding (14); RIG-I binding (1); neurexin family protein binding (12); MHC protein binding (11); T cell receptor binding (3); CD4 receptor binding (3); CD8 receptor binding (1); peroxisome proliferator activated receptor binding (4); ErbB-3 class receptor binding (4); ephrin receptor binding (17); Roundabout binding (4); RAGE receptor binding (3); GABA receptor binding (8); hormone receptor binding (18); lipoprotein particle receptor binding (17); growth factor receptor binding (87); receptor-receptor interaction (2); neuroligin family protein binding (3); transferrin receptor binding (6); leptin receptor binding (3); netrin receptor binding (2)
